neurocirculatory asthenia
Rattus norvegicus, Rat Genome Database disease ontology annotations

A somatoform disorder that involves heart disease symptoms without any identifiable physiological abnormalities.

Identifier: DOID:11569
Synonyms: cardiac neuroses; cardiac neurosis; cardiovascular malfunction arising from mental factors; cardiovascular neurosis; Da Costa's syndrome; Effort Syndrome
Parent terms: is a anxiety disorder; is a somatoform disorder
Child terms with annotated genes: Orthostatic Intolerance (15)
Evidence codes: ISO sequence orthology

Genes annotated directly (1):
- Slc6a2 (solute carrier family 6 member 2): ISO PMID:10684912; ISO from ClinVar PMID:25741868

Further genes annotated to more specific terms (14):
- Abcb1a (ATP binding cassette subfamily B member 1A)
- Casq2 (calsequestrin 2)
- Col4a1 (collagen type IV alpha 1 chain)
- Cyb561 (cytochrome b-561)
- Dbh (dopamine beta-hydroxylase)
- Gnas (GNAS complex locus)
- Gnb3 (G protein subunit beta 3)
- Hspa5 (heat shock protein family A (Hsp70) member 5)
- mt-Nd2 (NADH dehydrogenase 2, mitochondrial)
- Nppb (natriuretic peptide B)
- Oprd1 (opioid receptor, delta 1)
- Oprm1 (opioid receptor, mu 1)
- Ryr1 (ryanodine receptor 1)
- Vcp (valosin-containing protein)
